Organism: Danio rerio
Source: FishEnrichr library GO Biological Process 2018
Set type: genes annotated to a Gene Ontology biological process

Genes (51):
- a2m2e (alpha-2-macroglobulin 2, member e)
- acvr1l (activin A receptor, type 1 like)
- apc (APC regulator of WNT signaling pathway)
- atp6ap2 (ATPase H+ transporting accessory protein 2)
- bmp2b (bone morphogenetic protein 2b)
- bmp4 (bone morphogenetic protein 4)
- cdx1b (caudal type homeobox 1 b)
- cldn15lb (claudin 15-like b)
- ctnnb1 (catenin beta 1)
- ddx46 (DEAD-box helicase 46)
- dio3b (iodothyronine deiodinase 3b)
- dkk2 (dickkopf WNT signaling pathway inhibitor 2)
- dnmt1 (DNA methyltransferase 1)
- fgfr2 (fibroblast growth factor receptor 2)
- fhl1b (four and a half LIM domains 1b)
- gpc1a (glypican 1a)
- hdac1 (histone deacetylase 1)
- hdac3 (histone deacetylase 3)
- leg1
- mbtps1 (membrane-bound transcription factor peptidase, site 1)
- mgaa (MAX dimerization protein MGA a)
- mpi (mannose phosphate isomerase)
- nphp4 (nephronophthisis 4)
- nup54 (nucleoporin 54)
- onecut3a (one cut homeobox 3a)
- pck1 (phosphoenolpyruvate carboxykinase 1 (soluble))
- pck2 (phosphoenolpyruvate carboxykinase 2 (mitochondrial))
- pnpla3 (patatin-like phospholipase domain containing 3)
- ppp1r12a (protein phosphatase 1, regulatory subunit 12A)
- prkcsh (PRKCSH beta subunit of glucosidase II)
- rarga (retinoic acid receptor gamma a)
- rargb (retinoic acid receptor, gamma b)
- rbp4 (retinol binding protein 4, plasma)
- sec31a (SEC31 homolog A, COPII coat complex component)
- selenoh (selenoprotein H)
- sfrp5 (secreted frizzled-related protein 5)
- si:ch211-287a12
- slc2a2 (solute carrier family 2 member 2)
- snx7 (sorting nexin 7)
- spaw (southpaw)
- srebf1 (sterol regulatory element binding transcription factor 1)
- srebf2 (sterol regulatory element binding transcription factor 2)
- tbx16 (T-box transcription factor 16)
- tbxta (T-box transcription factor Ta)
- trappc11 (trafficking protein particle complex subunit 11)
- vps11 (VPS11 core subunit of CORVET and HOPS complexes)
- vps33b (VPS33B late endosome and lysosome associated)
- wnt2 (wingless-type MMTV integration site family member 2)
- wnt2bb (wingless-type MMTV integration site family, member 2Bb)
- zfyve9a (zinc finger, FYVE domain containing 9a)
- zfyve9b (zinc finger, FYVE domain containing 9b)

Set: liver development (GO:0001889)
